PRKD3 (protein kinase D3)
Homo sapiens, KEA3, GTEx.coexp library

Content: genes co-expressed with the kinase across GTEx samples

Co-expressed genes (300):
RBM7, ITGB1, SLFN5, L3MBTL3, ZZZ3, MORC4, STK3, FAM114A1, KIRREL1, EVC, TMEM64, ECE1, RO60, UBAP2L, NID1, PIK3CA, ARHGAP17, SP100, ANXA5, MED13, MTAP, HOXD8, LAMA4, KLHL20, ZNF765,
ZBTB38, ADAMTS12, CCDC50, PRIMPOL, FER, RBM27, RAB34, AHR, RYK, ZNF699, GPX8, SEC14L1P1, TMEM35B, LAPTM4A, POLK, ANKAR, CREB1, NUP54, XRN2, ZC3H7A, AFG2A, TIMP2, CORO1C, SMARCE1, SEC11A,
SLC66A3, LSM8, USP8, MRE11, SNW1, SRSF10, DDX50, FAT4, TMA16, RHBDD1, CRIM1, SLFN11, FAM114A2, SNTB2, CDV3, PRSS23, IREB2, PDGFRB, FGF7, PLSCR4, PTPN12, UTRN, ZCCHC4, ASAP1, BTN2A3P,
APLF, MKLN1, NEDD1, RAP1B, COPZ2, NUP107, SNX2, RASSF8, CAV1, PTAR1, SLC30A6, LATS1, ZNF891, IL6ST, CRTAP, PML, CFAP97, PHF3, PRKAA1, SCAF11, COL5A2, AMMECR1L, USP34, CWC22, HDAC7,
EVC2, AIDA, ERCC6L2, CDC27, FNDC3B, ZMYM1, ZNF383, CDC73, NUDCD1, ATF1, FBXL7, PCDH18, CCNT1, JRKL, CD99, GABPA, LAMC1, ZKSCAN8, PEAR1, MAP7D3, DTWD1, CHST14, VPS13B, SH3D19, UTP23,
HFE, ASXL1, YME1L1, REST, EXT2, PARD3B, LYRM4-AS1, MIER1, RHOA, VGLL3, TBCEL, DSE, TBCCD1, TGFBR2, BLOC1S5, TAF2, HMGN4, PXDN, CAVIN1, CEP120, SLC12A4, FSTL1, DAB2, BNIP2, MTX3,
PRKD1, TPR, SEC24B, CDC42EP3, TENT2, ZEB1, ACTL6A, CEP135, INVS, WRN, CYP20A1, TAB2, AQR, NIPBL, LAMC1-AS1, PHC3, SIRT1, PHF10, ZNF616, PARP11, TCF12, THG1L, NUP160, SIN3A, TNPO1,
UBE2Q2, EPS8, ZNF805, ASXL2, ABRAXAS1, DDR2, SLC4A7, MED12, TEAD1, NOL8, RBMS1, GINM1, SLC71A1, CYBRD1, GLG1, WDR70, RAI14, DESI2, LEPROT, ZNF234, PRPF40A, ZBTB1, FHIP2A, YTHDF3, LGALS1,
ABI3BP, RIC1, FKBP7, ZNF322, ATP11C, SWAP70, PABPC5, PPIL4, MDFIC, MCMBP, P3H1, RECQL, TAF1, STX2, UBR5, STAG1, SEMA3C, KCTD9, ARNT, ZNF665, SEC23IP, CTDSPL2, SLFN12, HMGXB4, BNC2,
LIMS1, HELQ, HNRNPUL1, AXL, NEK9, NUB1, HCFC2, ZNF343, JCAD, SMAD5, PLEKHG2, PTPN14, WASHC4, LAMB2, TTC27, TRAM2, SCAF8, TTC28, UACA, CASP8AP2, EHD2, TMF1, NUP153, ZMYM5, JAK1,
VIRMA, MBNL1, RBMS3, EIF2D, COL6A2, DDX3X, TANK, ANO6, CALHM2, WDFY1, CEP112, ARL13B, ZNF136, HOXC6, LATS2, LSM14A, SMAD2, POT1, HEATR1, PBRM1, NEMP1, CEP57L1, RARS2, TBC1D2B, HSPG2,
SP3, PIBF1, DNAJC13, HPS3, ETAA1, SEPTIN10, NOC3L, POGLUT3, BICC1, SYDE1, ZNF766, DEK, CNTLN, CEBPZ, DCP1B, HYCC1, ROCK1, RBM43, MXRA8, TGFBR3, AHCTF1, DCAF10, ARIH1, ZNF280C, STXBP4
